Mayaro virus capsid protein
Homo sapiens, Enrichr library Virus-Host PPI P-HIPSTer 2020

Set type: human proteins that interact, or are predicted to interact, with a virus or viral protein
Resource: http://phipster.org/

Genes (21):
- ATM (ATM serine/threonine kinase)
- BAG3 (BAG cochaperone 3)
- BRCA1 (BRCA1 DNA repair associated)
- CDK2 (cyclin dependent kinase 2)
- CSNK2A1 (casein kinase 2 alpha 1)
- CTNNB1 (catenin beta 1)
- F10 (coagulation factor X)
- GRB2 (growth factor receptor bound protein 2)
- HSPA4 (heat shock protein family A (Hsp70) member 4)
- LILRB1 (leukocyte immunoglobulin like receptor B1)
- SFN (stratifin)
- SRC (SRC proto-oncogene, non-receptor tyrosine kinase)
- STAT1 (signal transducer and activator of transcription 1)
- STAT3 (signal transducer and activator of transcription 3)
- TRIB3 (tribbles pseudokinase 3)
- YWHAB (tyrosine 3-monooxygenase/tryptophan 5-monooxygenase activation protein beta)
- YWHAE (tyrosine 3-monooxygenase/tryptophan 5-monooxygenase activation protein epsilon)
- YWHAG (tyrosine 3-monooxygenase/tryptophan 5-monooxygenase activation protein gamma)
- YWHAH (tyrosine 3-monooxygenase/tryptophan 5-monooxygenase activation protein eta)
- YWHAQ (tyrosine 3-monooxygenase/tryptophan 5-monooxygenase activation protein theta)
- YWHAZ (tyrosine 3-monooxygenase/tryptophan 5-monooxygenase activation protein zeta)
